Organism: Homo sapiens
Source: miEAA, miRPathDB GO Molecular function mature

microRNAs (3):
- hsa-miR-6891-5p
- hsa-miR-3173-3p
- hsa-miR-583

microRNA set: beta-N-acetylglucosaminylglycopeptide beta-14-galactosyltransferase activity
